# T cell costimulation

Organism: Homo sapiens
Source: miEAA, miRPathDB GO Biological process mature

microRNAs (14):
- hsa-miR-497-5p
- hsa-miR-199a-5p
- hsa-miR-195-5p
- hsa-miR-424-5p
- hsa-miR-146a-5p
- hsa-miR-184
- hsa-miR-22-3p
- hsa-miR-582-5p
- hsa-miR-155-5p
- hsa-miR-422a
- hsa-miR-224-5p
- hsa-miR-625-3p
- hsa-miR-126-3p
- hsa-miR-6838-5p
